# Human Exc L5 THEMIS FGF10

Organism: Homo sapiens
Source: Enrichr library Allen Brain Atlas 10x scRNA 2021
Set type: marker genes of a cell type
Resource: https://portal.brain-map.org/

Up-regulated or higher (350):
AADAT AAGAB AARS1 ABHD16A ABITRAM ACIN1 ACTN4 ACTR3 AGAP3 ALKBH5 AMMECR1L ANTKMT ANXA5 ANXA6 AP2A2 AP2S1 ARCN1 ARF1 ARK2C ARL5B ARMCX2 ARMCX3 ARMH4 ARNT ARPC1A
ARPC3 ASPNAT ATP11A ATP5F1A ATP5MG ATP5MJ ATP6V0B BCL7B BDNF BEX5 BIN3 BNIP3 BRD2 BRK1 BRPF3 BRSK2 BSG BTBD6 BZW2 C6orf120 CAB39L CAPNS1 CASC15 CCND3 CCNL2
CCSAP CCT6A CD164 CDC16 CDC42BPB CDK11B CEP295 CFDP1 CGGBP1 CHMP5 CHST10 CHTOP CIBAR1 CLEC20A CMAS CMPK1 CNIH3 CNRIP1 CNTNAP1 COG3 COPG2 CRKL CRY2 CTSB CTTNBP2NL
CWC22 CYP51A1 DAG1 DCAF7 DCTN3 DDX3X DDX50 DELE1 DENR DHPS DIPK2A DIS3 DNAJA1 DNAJB4 DUSP11 DUSP3 DYNLRB1 EAPP EDF1 EEF1A2 EGR1 EID1 EIF1B EIF4E EIF4EBP2
ELOC EMC4 ENSA ETS2 EZH1 FAM117B FAM76B FAM8A1 FAP FBXL16 FBXO3 FBXO38 FBXW8 FERRY3 FKBP8 FOXK1 GABARAP GABARAPL2 GADD45A GBE1 GDAP2 GEMIN5 GK GLT1D1 GLYR1
GOLGA7 GORASP2 GOSR1 GRB2 HARS1 HDAC2 HDGF HDLBP HECA HIF1A HIPK3 HNMT HNRNPA1 HNRNPH3 HNRNPK ICMT IFITM10 IP6K1 IPO7 IQUB ITPK1 JAKMIP3 KCNV1 KHDRBS1 KLHDC3
KLHL11 LASP1 LASP1NB LDHA LIN7C LMTK1 LNX2 LOC100129100 LOC100996732 LOC101927073 LOC101927286 LOC101927502 LOC101927768 LOC101928307 LOC101928451 LOC101929064 LOC105369172 LOC105369580 LOC105369825 LOC105369862 LOC105371084 LOC105374112 LRRC34 LSM11 LYNX1
LYSMD4 MAK MAP1A MAPK1IP1L MAPKAPK5 MBD2 MCUR1 MED4 METTL6 MMD MRPL33 MRPL39 MSANTD2 MSL1 MSRB3 MT-ND5 MTMR9 MYNN NAA15 NAB1 NAF1 NAP1L2 NARS1 NDUFV2 NEURL1
NFIC NHLH1 NHLRC2 NIPA2 NIPBL-DT NOL7 NONO NUDC NUP214 NUP54 NUP88 NUP98 OSTF1 P2RX7 P4HA1 PABPC1 PAIP2 PARN PDCD7 PDK1 PFKFB3 PGAM1 PINK1 PKD1P6 PLEKHB2
PLK2 PNPLA8 POC1B POGK POLE4 POLR3H PPDPF PPP1R7 PPP2CA PPP2R2D PPP4R3A PRDM11 PRKCQ PRKRA PRPF3 PRPF8 PTGES3 PURA PUS7 RAB10 RAB12 RAB14 RAB40C RAB4A RAB5C
RAC1 RAD21 RBBP4 RC3H1 RHOBTB2 RNF10 RO60 RPSA2 RTCB RTF1 RTN4R RUNDC3A RWDD2A S100A6 SCOC SELENOF SELENOT SENP2 SETD3 SGPL1 SGTB SLC18B1 SLC20A1 SLC25A39 SLC30A7
SLC9A6 SLC9D1 SLK SMIM14 SNRPD1 SPATA20 SPCS3 SPPL2A SPSB3 SPTLC1 SRP19 SRP68 SRPRA SSR1 SSTR2 SSU72 ST13 STAM2 STAU1 STRAP STRIP1 STX3 SUSD6 SYF2 SYMPK
SYN1 TAF3 TAF4B TAMALIN TBPL1 TCF7L2 TCP1 TIGAR TIPRL TLK2 TMED10 TMEM160 TMEM184B TMEM222 TMEM87A TOLLIP TPI1 TPPP TPR TPT1 TUBB4B TXN TXNDC9 TXNL1 USP16
USP37 VCP VDAC1 VKORC1L1 VPS35 VPS37B WAPL WDR47 WHR1 WIPI2 WSB2 YTHDC1 ZBTB43 ZBTB7A ZC3H15 ZFAND5 ZFTRAF1 ZNF331 ZNF384 ZNF484 ZNF567 ZNF800 ZNF84 ZSCAN25 ZSCAN26

Down-regulated or lower (7):
- KIAA1217 (KIAA1217)
- TENM3 (teneurin transmembrane protein 3)
- DAB1 (DAB adaptor protein 1)
- PRKCA (protein kinase C alpha)
- GARNL3 (GTPase activating Rap/RanGAP domain like 3)
- GRIK3 (glutamate ionotropic receptor kainate type subunit 3)
- TMEM108 (transmembrane protein 108)
